# PD179853

Organism: Homo sapiens
Source: Probes & Drugs

Targets (16):
- GABRA1 (gamma-aminobutyric acid type A receptor subunit alpha1): biochemical pActivity 7.0
- GABRA2 (gamma-aminobutyric acid type A receptor subunit alpha2): biochemical pActivity 7.0
- GABRA3 (gamma-aminobutyric acid type A receptor subunit alpha3): biochemical pActivity 7.0
- GABRA4 (gamma-aminobutyric acid type A receptor subunit alpha4): biochemical pActivity 7.0
- GABRA5 (gamma-aminobutyric acid type A receptor subunit alpha5): biochemical pActivity 7.0
- GABRA6 (gamma-aminobutyric acid type A receptor subunit alpha6): biochemical pActivity 7.0
- GABRB1 (gamma-aminobutyric acid type A receptor subunit beta1): biochemical pActivity 7.0
- GABRB2 (gamma-aminobutyric acid type A receptor subunit beta2): biochemical pActivity 7.0
- GABRB3 (gamma-aminobutyric acid type A receptor subunit beta3): biochemical pActivity 7.0
- GABRD (gamma-aminobutyric acid type A receptor subunit delta): biochemical pActivity 7.0
- GABRE (gamma-aminobutyric acid type A receptor subunit epsilon): biochemical pActivity 7.0
- GABRG1 (gamma-aminobutyric acid type A receptor subunit gamma1): biochemical pActivity 7.0
- GABRG2 (gamma-aminobutyric acid type A receptor subunit gamma2): biochemical pActivity 7.0
- GABRG3 (gamma-aminobutyric acid type A receptor subunit gamma3): biochemical pActivity 7.0
- GABRP (gamma-aminobutyric acid type A receptor subunit pi): biochemical pActivity 7.0
- GABRQ (gamma-aminobutyric acid type A receptor subunit theta): biochemical pActivity 7.0
